# X-linked ichthyosis

Organism: Rattus norvegicus
Source: Rat Genome Database disease ontology annotations
Evidence codes: ISO sequence orthology

An ichthyosis that is characterized by a build-up of scales on the skin, typically on the back of the neck and trunk resulting from skin cells that do not properly separate from the outermost surface of the skin, and has material basis in X-linked recessive mutation or deletion of the STS gene on chromosome Xp22.

Genes annotated directly (1):
- Sts (steroid sulfatase): ISO from OMIM; ISO from CTD PMID:10679952; ISO from ClinVar PMID:1539590

Identifier: DOID:1700
Synonyms: sex-linked ichthyosis; SSDD; Steroid Sulfatase Deficiency; STS deficiency; STS-RELATED CONDITION; STS-RELATED DISORDERS
Parent terms: is a X-linked recessive disease; is a ichthyosis; is a steroid inherited metabolic disorder; is a Genetic Skin Diseases
